PLRG1 (Homo sapiens): relations recorded in curated interaction databases

PLRG1 interacts with AAR2 (BioGRID) [PMID 28561026]; AP2M1 (BioGRID) [PMID 26344197]; APP (BioGRID) [PMID 21244100, 21832049]; AQR (IntAct/BioGRID) [PMID 28502770, 28514442, 33961781]; AR (BioGRID) [PMID 35785414]; ARHGAP23 (IntAct/BioGRID) [PMID 32203420]; ARHGAP36 (IntAct/BioGRID) [PMID 32203420]; ARMC7 (IntAct) [PMID 33509932]; ATF1 (BioGRID) [PMID 29884807, 35271311]; ATXN1 (IntAct) [PMID 32814053]; BACH1 (IntAct/BioGRID) [PMID 26496610]; BCAS2 (IntAct/BioGRID) [PMID 17353931, 20176811, 21536736, 22939629, 26344197, 28502770 and 2 more]; BIRC3 (BioGRID) [PMID 30948266]; BMI1 (BioGRID) [PMID 24457600]; BRD4 (BioGRID) [PMID 31239290, 32416067]; BUD13 (IntAct) [PMID 33509932]; BUD31 (IntAct) [PMID 28502770]; BZW1 (BioGRID) [PMID 35831314]; CASC3 (IntAct) [PMID 28502770]; CCNF (BioGRID) [PMID 36114006]; CD2BP2 (BioGRID) [PMID 28561026]; CDC40 (IntAct) [PMID 28502770]; CDC5L (BIND/IntAct/BioGRID/HPRD) [PMID 11101529, 11544257, 14576297, 17353931, 20176811, 20467437 and 8 more]; CHD8 (IntAct/BioGRID) [PMID 26949739]; CIT (BioGRID) [PMID 31586073].
PLRG1 interacts with CNN1 (IntAct/BioGRID) [PMID 27107012]; CPSF6 (BioGRID) [PMID 35271311]; CPVL (BioGRID) [PMID 17353931]; CRIPT (IntAct) [PMID 33509932]; CRNKL1 (IntAct/BioGRID) [PMID 28502770, 28514442, 33509932, 33961781]; CSNK2A2 (IntAct/BioGRID) [PMID 23455922]; CTNNBL1 (IntAct/BioGRID) [PMID 20176811, 21385873, 35271311]; CUL3 (IntAct/BioGRID) [PMID 21145461, 26949739]; CWC15 (IntAct/BioGRID) [PMID 20176811, 28502770, 33509932, 35831314]; CWC22 (IntAct) [PMID 28502770, 33509932]; CWC27 (IntAct) [PMID 33509932]; CWF19L2 (IntAct/BioGRID) [PMID 28514442, 33961781]; DDRGK1 (BioGRID) [PMID 32807901]; DDX41 (IntAct) [PMID 25920683]; DHX16 (IntAct) [PMID 33509932]; DHX35 (IntAct/BioGRID) [PMID 28514442, 33961781]; DHX8 (IntAct/BioGRID) [PMID 28502770, 34079125]; DIABLO (BioGRID) [PMID 35941108]; DLST (IntAct/BioGRID) [PMID 29128334]; DNAH17 (IntAct/BioGRID) [PMID 30021884]; DNAJC17 (BioGRID) [PMID 33957083]; DOT1L (BioGRID) [PMID 35850772]; DPF2 (BioGRID) [PMID 28533407]; DYNC1H1 (BioGRID) [PMID 35831314]; E2F4 (BioGRID) [PMID 35253629].
PLRG1 interacts with EAPP (BioGRID) [PMID 28561026]; EFTUD2 (IntAct) [PMID 28502770, 33509932]; EIF4A3 (IntAct/BioGRID) [PMID 23084401, 28502770]; ENG (IntAct/BioGRID) [PMID 31540324]; EP300 (BioGRID) [PMID 33742100]; ERCC5 (BioGRID) [PMID 35831314]; ESR1 (BioGRID) [PMID 33731348]; ESR2 (BioGRID) [PMID 29509190]; EZH2 (BioGRID) [PMID 27634302]; FANCD2 (BioGRID) [PMID 31180492]; FLNC (BioGRID) [PMID 35831314]; FMR1 (IntAct/BioGRID) [PMID 26949739]; FUS (BioGRID) [PMID 29884807, 35271311]; FZR1 (BioGRID) [PMID 33306668]; GABARAP (IntAct) [PMID 20562859]; GABARAPL2 (IntAct) [PMID 20562859]; GCN1 (BioGRID) [PMID 35831314]; GLI1 (BioGRID) [PMID 31462707]; GPATCH1 (IntAct/BioGRID) [PMID 28514442, 33961781]; GPKOW (IntAct) [PMID 33509932]; GSK3A (BioGRID) [PMID 27684187]; H2BC3 (BioGRID) [PMID 27248496]; H4C1 (BioGRID) [PMID 27248496, 30804502]; H4C11 (BioGRID) [PMID 27248496, 30804502]; H4C12 (BioGRID) [PMID 27248496, 30804502].
PLRG1 interacts with H4C13 (BioGRID) [PMID 27248496, 30804502]; H4C14 (BioGRID) [PMID 27248496, 30804502]; H4C15 (BioGRID) [PMID 27248496, 30804502]; H4C16 (BioGRID) [PMID 27248496, 30804502]; H4C2 (BioGRID) [PMID 27248496, 30804502]; H4C3 (BioGRID) [PMID 27248496, 30804502]; H4C4 (BioGRID) [PMID 27248496, 30804502]; H4C5 (BioGRID) [PMID 27248496, 30804502]; H4C6 (BioGRID) [PMID 27248496, 30804502]; H4C8 (BioGRID) [PMID 27248496, 30804502]; H4C9 (BioGRID) [PMID 27248496, 30804502]; HDAC1 (IntAct/BioGRID) [PMID 26949739]; HDLBP (BioGRID) [PMID 36244648]; HNRNPM (IntAct/BioGRID) [PMID 20467437]; HSPA1A (BioGRID) [PMID 32687490]; HSPA1B (BioGRID) [PMID 32687490]; HSPA7 (BioGRID) [PMID 32687490]; HSPA8 (IntAct/BioGRID) [PMID 20176811, 32687490, 35831314]; HTRA4 (IntAct/BioGRID) [PMID 31470122]; IFI16 (BioGRID) [PMID 25693804]; ILF2 (BioGRID) [PMID 35831314]; ISY1 (IntAct/BioGRID) [PMID 22939629, 26344197, 28514442, 33961781]; JUN (IntAct) [PMID 25609649]; KIF14 (BioGRID) [PMID 31586073]; KPNA1 (BioGRID) [PMID 21385873].
PLRG1 interacts with KPNA2 (BioGRID) [PMID 21385873]; L1TD1 (IntAct) [PMID 25702638]; LARP7 (BioGRID) [PMID 29845934]; LIN28A (IntAct) [PMID 34816099]; LINS1 (IntAct/BioGRID) [PMID 28514442, 33961781]; LSM2 (BioGRID) [PMID 29395067]; MAGOH (IntAct/BioGRID) [PMID 23084401]; MAGOHB (IntAct) [PMID 28502770]; MDC1 (BioGRID) [PMID 22990118]; MECOM (BioGRID) [PMID 30462309]; MEN1 (BioGRID) [PMID 35850772]; MIR106B (BioGRID) [PMID 28431233]; MIR205 (BioGRID) [PMID 28431233]; MIR93 (BioGRID) [PMID 28431233]; MIRLET7A2 (BioGRID) [PMID 28431233]; MIRLET7E (BioGRID) [PMID 28431233]; MIRLET7G (BioGRID) [PMID 28431233]; MIRLET7I (BioGRID) [PMID 28431233]; MKRN2 (BioGRID) [PMID 32460013]; MRPL40 (BioGRID) [PMID 26344197]; MX1 (BioGRID) [PMID 25447205]; MYC (BioGRID) [PMID 29467282, 35013218, 36424410]; MYCN (BioGRID) [PMID 35013218]; NAA40 (BioGRID) [PMID 33916271]; NR2C2 (BioGRID) [PMID 30463901].
PLRG1 interacts with NTRK1 (BioGRID) [PMID 25921289]; NUPR1 (BioGRID) [PMID 32780723]; ODF2 (IntAct) [PMID 35709258]; PABPC1 (BioGRID) [PMID 26344197]; PABPC4 (BioGRID) [PMID 26344197]; PCF11 (BioGRID) [PMID 26344197]; PDHA1 (IntAct/BioGRID) [PMID 29128334]; PDIA5 (BioGRID) [PMID 26344197]; PHB1 (BioGRID) [PMID 27025967]; PHF5A (IntAct) [PMID 33509932]; PLEKHA4 (BioGRID) [PMID 31091453]; PPIE (IntAct/BioGRID) [PMID 28514442, 33961781]; PPIL1 (IntAct) [PMID 28502770]; PPIL2 (IntAct) [PMID 33509932]; PPP1CA (BioGRID) [PMID 35831314]; PRDM16 (BioGRID) [PMID 30462309]; PRKDC (BioGRID) [PMID 35831314]; PRKN (BioGRID) [PMID 35256949, 35509820]; PRKRIP1 (IntAct) [PMID 28502770]; PRMT1 (BioGRID) [PMID 34728620]; PRP4K (BioGRID) [PMID 35271311]; PRPF19 (IntAct/BioGRID) [PMID 17276391, 17353931, 20176811, 26344197, 28502770, 28514442 and 5 more]; PRPF3 (BioGRID) [PMID 26344197]; PRPF4 (BioGRID) [PMID 22939629]; PRPF8 (IntAct/BioGRID) [PMID 26344197, 28502770, 28515276, 33509932, 34079125].
PLRG1 interacts with RAF1 (BioGRID) [PMID 36244648]; RBM14 (BioGRID) [PMID 22939629]; RBM22 (IntAct) [PMID 28502770]; RBM39 (BioGRID) [PMID 22939629, 28302793, 35271311]; RBM48 (IntAct) [PMID 33509932]; RBM6 (BioGRID) [PMID 35271311]; RBM8A (IntAct) [PMID 28502770]; RBMX (BioGRID) [PMID 35831314]; RBMX2 (IntAct) [PMID 33509932]; RC3H1 (BioGRID) [PMID 30209976]; RC3H2 (BioGRID) [PMID 30209976]; RECQL4 (BioGRID) [PMID 29229926]; RNF113A (IntAct) [PMID 33509932]; RNF157 (BioGRID) [PMID 28655764]; RNF4 (BioGRID) [PMID 29180619]; RNF40 (BioGRID) [PMID 35271311]; RPA1 (BioGRID) [PMID 35831314]; RPA2 (BioGRID) [PMID 35831314]; RPA3 (BioGRID) [PMID 35831314]; RPL9 (BioGRID) [PMID 22939629]; RPL9P7 (BioGRID) [PMID 22939629]; RPL9P8 (BioGRID) [PMID 22939629]; SCARNA22 (BioGRID) [PMID 22751105]; SCNM1 (IntAct) [PMID 33509932]; SF3A1 (BioGRID) [PMID 22939629, 26344197, 35271311].
PLRG1 interacts with SF3A2 (IntAct/BioGRID) [PMID 17332742, 26344197, 35271311]; SF3A3 (BioGRID) [PMID 26344197]; SF3B1 (IntAct/BioGRID) [PMID 22365833, 33509932, 35271311, 35831314]; SF3B2 (IntAct/BioGRID) [PMID 33509932, 35831314]; SF3B3 (IntAct/BioGRID) [PMID 26344197, 33509932]; SF3B4 (IntAct/BioGRID) [PMID 33509932, 35831314]; SF3B5 (IntAct) [PMID 33509932]; SF3B6 (IntAct) [PMID 33509932]; SLU7 (IntAct) [PMID 28502770]; SNIP1 (IntAct/BioGRID) [PMID 30404004, 33509932]; SNRNP200 (IntAct) [PMID 28502770, 33509932]; SNRNP40 (IntAct/BioGRID) [PMID 28502770, 33509932, 37689310]; SNRNP70 (BioGRID) [PMID 29802200]; SNRPA (BioGRID) [PMID 35271311, 35831314]; SNRPA1 (IntAct/BioGRID) [PMID 22939629, 28502770, 35831314]; SNRPB (IntAct/BioGRID) [PMID 28502770, 33509932, 35271311]; SNRPB2 (IntAct/BioGRID) [PMID 28502770, 35271311]; SNRPC (BioGRID) [PMID 35271311]; SNRPD1 (IntAct/BioGRID) [PMID 28502770, 33509932, 35831314]; SNRPD2 (IntAct/BioGRID) [PMID 26344197, 28502770, 33509932, 35831314]; SNRPD3 (IntAct/BioGRID) [PMID 28502770, 33509932, 35831314]; SNRPE (IntAct) [PMID 28502770, 33509932]; SNRPF (IntAct/BioGRID) [PMID 28502770, 33509932, 35271311]; SNRPG (IntAct) [PMID 28502770, 33509932]; SNW1 (IntAct/BioGRID) [PMID 20467437, 26344197, 28502770, 33509932].
PLRG1 interacts with SRRM1 (IntAct/BioGRID) [PMID 16159877, 33509932, 35831314]; SRRM2 (IntAct) [PMID 28502770, 33509932]; SRSF1 (BioGRID) [PMID 35831314]; SRSF2 (BioGRID) [PMID 35831314]; SSRP1 (BioGRID) [PMID 35271311]; STAU1 (BioGRID) [PMID 36232890]; STIP1 (BioGRID) [PMID 33239621]; SUZ12 (BioGRID) [PMID 24457600]; SWSAP1 (IntAct) [PMID 31665741]; SYF2 (IntAct/BioGRID) [PMID 28502770, 28514442, 33961781]; TADA2A (BioGRID) [PMID 20508642]; TOP1 (BioGRID) [PMID 35271311]; TOP2A (BioGRID) [PMID 35831314]; TRIM67 (BioGRID) [PMID 36215168]; TSSC4 (BioGRID) [PMID 28561026]; U2AF2 (BioGRID) [PMID 21536736]; UCHL5 (BioGRID) [PMID 22939629]; UFL1 (BioGRID) [PMID 32807901]; USB1 (IntAct/BioGRID) [PMID 23022480, 26186194, 28514442, 33961781]; USP42 (IntAct/BioGRID) [PMID 19615732]; VCP (BioGRID) [PMID 29599191]; WDR5 (BioGRID) [PMID 33022573]; WWP2 (BioGRID) [PMID 31048545]; XAB2 (IntAct/BioGRID) [PMID 22939629, 26344197, 28502770, 28514442, 33961781]; XPA (BioGRID) [PMID 35831314].
PLRG1 interacts with XPO1 (BioGRID) [PMID 26673895]; YBX1 (BioGRID) [PMID 33361760]; YJU2 (IntAct/BioGRID) [PMID 26186194, 26344197, 28514442, 33961781]; ZC3H18 (BioGRID) [PMID 29298432]; ZCRB1 (BioGRID) [PMID 22939629]; ZRANB1 (BioGRID) [PMID 35944360]; ZSCAN1 (IntAct/BioGRID) [PMID 20211142].
PLRG1 is in a complex with ACIN1 (CORUM) [PMID 12226669]; ALYREF (CORUM) [PMID 11991638, 12226669]; AQR (CORUM) [PMID 11991638, 12226669]; BCAS2 (IntAct/CORUM) [PMID 11101529, 12226669, 14681455, 20176811, 23742842, 26381213]; BUD13 (CORUM) [PMID 12226669]; BUD31 (CORUM) [PMID 12226669]; BZW1 (CORUM) [PMID 11101529]; CACTIN (CORUM) [PMID 11991638, 12226669]; CD2BP2 (CORUM) [PMID 12226669]; CDC40 (CORUM) [PMID 11991638, 12226669]; CDC5L (IntAct/CORUM) [PMID 11101529, 11991638, 12226669, 14681455, 20176811, 23742842 and 1 more]; CDK12 (CORUM) [PMID 12226669]; CFAP20 (CORUM) [PMID 12226669]; CIRBP (CORUM) [PMID 12226669]; CPSF6 (CORUM) [PMID 12226669]; CRNKL1 (CORUM) [PMID 11991638, 12226669]; CTNNBL1 (IntAct/CORUM) [PMID 12226669, 14681455, 20176811, 23742842, 26381213]; CWC15 (IntAct/CORUM) [PMID 11101529, 11991638, 12226669, 14681455, 20176811, 23742842 and 1 more]; CWC22 (CORUM) [PMID 11991638, 12226669]; CWC27 (CORUM) [PMID 11991638]; DDX17 (CORUM) [PMID 12226669]; DDX23 (CORUM) [PMID 11991638, 12226669]; DDX39B (CORUM) [PMID 12226669]; DDX3X (CORUM) [PMID 12226669]; DDX41 (CORUM) [PMID 11991638, 12226669].
PLRG1 is in a complex with DDX46 (CORUM) [PMID 12226669]; DDX5 (CORUM) [PMID 11991638, 12226669]; DHX15 (CORUM) [PMID 12226669]; DHX16 (CORUM) [PMID 12226669]; DHX35 (CORUM) [PMID 11991638]; DHX38 (CORUM) [PMID 11991638, 12226669]; DHX8 (CORUM) [PMID 11991638, 12226669]; DHX9 (CORUM) [PMID 12226669]; DNAJC8 (CORUM) [PMID 12226669]; DYNC1H1 (CORUM) [PMID 11101529]; EFTUD2 (CORUM) [PMID 11991638, 12226669]; EIF4A3 (CORUM) [PMID 11991638, 12226669]; ESS2 (CORUM) [PMID 11991638, 12226669]; FRG1 (CORUM) [PMID 11991638]; GCN1 (CORUM) [PMID 11101529]; GPATCH1 (CORUM) [PMID 11991638]; HNRNPA1 (CORUM) [PMID 11991638]; HNRNPA2B1 (CORUM) [PMID 11991638]; HNRNPA3 (CORUM) [PMID 11991638]; HNRNPC (CORUM) [PMID 11991638]; HNRNPF (CORUM) [PMID 11991638]; HNRNPH1 (CORUM) [PMID 11991638]; HNRNPK (CORUM) [PMID 11991638]; HNRNPM (CORUM) [PMID 11991638]; HNRNPR (CORUM) [PMID 11991638].
PLRG1 is in a complex with HNRNPU (CORUM) [PMID 11991638]; HSPA8 (IntAct/CORUM) [PMID 11101529, 14681455, 20176811, 23742842, 26381213]; HTATSF1 (CORUM) [PMID 12226669]; IGF2BP3 (CORUM) [PMID 12226669]; IK (CORUM) [PMID 12226669]; ILF2 (CORUM) [PMID 11101529]; ISY1 (CORUM) [PMID 11991638, 12226669]; LSM2 (CORUM) [PMID 11991638, 12226669]; LSM3 (CORUM) [PMID 11991638, 12226669]; LSM4 (CORUM) [PMID 12226669]; LSM6 (CORUM) [PMID 12226669]; LSM7 (CORUM) [PMID 12226669]; LUC7L3 (CORUM) [PMID 12226669]; MAGOH (CORUM) [PMID 11991638, 12226669]; MFAP1 (CORUM) [PMID 12226669]; MOV10 (CORUM) [PMID 12226669]; MTREX (CORUM) [PMID 11991638, 12226669]; NCBP1 (CORUM) [PMID 12226669]; NCBP2 (CORUM) [PMID 12226669]; NUDT21 (CORUM) [PMID 12226669]; PABPC1 (CORUM) [PMID 11991638, 12226669]; PAXBP1 (CORUM) [PMID 12226669]; PNN (CORUM) [PMID 11991638]; PPIE (CORUM) [PMID 11991638, 12226669]; PPIH (CORUM) [PMID 12226669].
PLRG1 is in a complex with PPIL1 (CORUM) [PMID 11991638, 12226669]; PPIL2 (CORUM) [PMID 12226669]; PPIL3 (CORUM) [PMID 11991638, 12226669]; PPM1D (CORUM) [PMID 11101529]; PPM1G (CORUM) [PMID 12226669]; PPP1CA (CORUM) [PMID 11101529]; PPWD1 (CORUM) [PMID 11991638, 12226669]; PRKDC (CORUM) [PMID 11101529]; PRP4K (CORUM) [PMID 11991638, 12226669]; PRPF18 (CORUM) [PMID 12226669]; PRPF19 (IntAct/CORUM) [PMID 11101529, 11991638, 12226669, 14681455, 20176811, 23742842 and 1 more]; PRPF3 (CORUM) [PMID 12226669]; PRPF31 (CORUM) [PMID 12226669]; PRPF4 (CORUM) [PMID 12226669]; PRPF40A (CORUM) [PMID 12226669]; PRPF6 (CORUM) [PMID 11991638, 12226669]; PRPF8 (CORUM) [PMID 11991638, 12226669]; PUF60 (CORUM) [PMID 12226669]; RALY (CORUM) [PMID 11991638]; RBM15 (CORUM) [PMID 12226669]; RBM17 (CORUM) [PMID 12226669]; RBM22 (CORUM) [PMID 11991638, 12226669]; RBM25 (CORUM) [PMID 12226669]; RBM39 (CORUM) [PMID 12226669]; RBM8A (CORUM) [PMID 11991638, 12226669].
PLRG1 is in a complex with RBMX (CORUM) [PMID 11101529, 11991638]; RNPS1 (CORUM) [PMID 12226669]; SART1 (CORUM) [PMID 11991638, 12226669]; SCAF8 (CORUM) [PMID 11101529]; SF1 (CORUM) [PMID 12226669]; SF3A1 (CORUM) [PMID 11991638, 12226669]; SF3A2 (CORUM) [PMID 11991638, 12226669]; SF3A3 (CORUM) [PMID 11991638, 12226669]; SF3B1 (CORUM) [PMID 11101529, 11991638, 12226669]; SF3B2 (CORUM) [PMID 11101529, 11991638, 12226669]; SF3B3 (CORUM) [PMID 11991638, 12226669]; SF3B4 (CORUM) [PMID 11101529, 12226669]; SF3B6 (CORUM) [PMID 12226669]; SFI1 (CORUM) [PMID 11101529]; SFPQ (CORUM) [PMID 11101529]; SLU7 (CORUM) [PMID 11991638, 12226669]; SMNDC1 (CORUM) [PMID 12226669]; SMU1 (CORUM) [PMID 12226669]; SNRNP200 (CORUM) [PMID 11991638, 12226669]; SNRNP27 (CORUM) [PMID 12226669]; SNRNP40 (CORUM) [PMID 11991638, 12226669]; SNRNP70 (CORUM) [PMID 12226669]; SNRPA (CORUM) [PMID 11101529, 12226669]; SNRPA1 (CORUM) [PMID 11101529, 11991638, 12226669]; SNRPB (CORUM) [PMID 11991638, 12226669].
PLRG1 is in a complex with SNRPB2 (CORUM) [PMID 11991638, 12226669]; SNRPC (CORUM) [PMID 12226669]; SNRPD1 (CORUM) [PMID 11101529, 11991638, 12226669]; SNRPD2 (CORUM) [PMID 11101529, 11991638, 12226669]; SNRPD3 (CORUM) [PMID 11101529, 11991638, 12226669]; SNRPE (CORUM) [PMID 11991638, 12226669]; SNRPF (CORUM) [PMID 11991638, 12226669]; SNRPG (CORUM) [PMID 11991638, 12226669]; SNU13 (CORUM) [PMID 12226669]; SNW1 (CORUM) [PMID 11991638, 12226669]; SPEN (CORUM) [PMID 12226669]; SRRM1 (CORUM) [PMID 11101529, 11991638, 12226669]; SRRM2 (CORUM) [PMID 11991638, 12226669]; SRRT (CORUM) [PMID 12226669]; SRSF1 (CORUM) [PMID 11101529, 11991638, 12226669]; SRSF11 (CORUM) [PMID 12226669]; SRSF2 (CORUM) [PMID 11101529, 12226669]; SRSF3 (CORUM) [PMID 12226669]; SRSF4 (CORUM) [PMID 12226669]; SRSF5 (CORUM) [PMID 12226669]; SRSF6 (CORUM) [PMID 12226669]; SRSF7 (CORUM) [PMID 12226669]; SRSF9 (CORUM) [PMID 12226669]; SYF2 (CORUM) [PMID 11991638, 12226669]; SYNCRIP (CORUM) [PMID 11991638].
PLRG1 is in a complex with TCERG1 (CORUM) [PMID 12226669]; TCF4 (CORUM) [PMID 11101529]; TFIP11 (CORUM) [PMID 11991638, 12226669]; THOC1 (CORUM) [PMID 12226669]; THOC2 (CORUM) [PMID 12226669]; THOC3 (CORUM) [PMID 12226669]; THOC5 (CORUM) [PMID 12226669]; THOC6 (CORUM) [PMID 12226669]; THOC7 (CORUM) [PMID 12226669]; TOP2A (CORUM) [PMID 11101529]; TRA2B (CORUM) [PMID 12226669]; TRIR (CORUM) [PMID 12226669]; TXNL4A (CORUM) [PMID 12226669]; U2AF1 (CORUM) [PMID 11991638, 12226669]; U2AF2 (CORUM) [PMID 12226669]; U2SURP (CORUM) [PMID 12226669]; USP39 (CORUM) [PMID 12226669]; VIRMA (CORUM) [PMID 12226669]; WBP11 (CORUM) [PMID 12226669]; WDR83 (CORUM) [PMID 11991638]; WTAP (CORUM) [PMID 12226669]; XAB2 (CORUM) [PMID 11991638, 12226669]; ZCCHC8 (CORUM) [PMID 11991638]; ZNF207 (CORUM) [PMID 12226669].